endoplasmic reticulum membrane (GO:0005789) (part 2 of 2)
Homo sapiens, miEAA, GO Annotations indirect mature

microRNAs, continued:
hsa-miR-4786-5p, hsa-miR-4698, hsa-miR-1185-5p, hsa-miR-138-2-3p, hsa-miR-6516-5p, hsa-miR-1908-5p, hsa-miR-8073, hsa-miR-151a-3p, hsa-miR-222-3p, hsa-miR-4531, hsa-miR-491-3p, hsa-let-7g-3p, hsa-miR-4539, hsa-miR-3664-5p, hsa-miR-6780a-5p, hsa-miR-7161-3p, hsa-miR-449b-5p, hsa-miR-5197-3p, hsa-miR-505-3p, hsa-miR-6881-3p, hsa-miR-6807-3p, hsa-miR-93-5p, hsa-miR-33a-5p, hsa-miR-6507-5p, hsa-miR-1197,
hsa-miR-10b-5p, hsa-miR-548y, hsa-miR-454-5p, hsa-miR-520d-5p, hsa-miR-3156-3p, hsa-miR-4263, hsa-miR-545-5p, hsa-miR-181b-3p, hsa-miR-4327, hsa-miR-141-3p, hsa-miR-122-3p, hsa-miR-3138, hsa-miR-1290, hsa-miR-1184, hsa-miR-147a, hsa-miR-1911-3p, hsa-miR-6809-3p, hsa-miR-5008-5p, hsa-miR-185-5p, hsa-miR-1207-5p, hsa-miR-3197, hsa-miR-5196-3p, hsa-miR-185-3p, hsa-miR-1285-5p, hsa-miR-4520-2-3p,
hsa-miR-4745-5p, hsa-miR-5787, hsa-miR-6085, hsa-miR-1260a, hsa-miR-570-5p, hsa-miR-6764-3p, hsa-miR-6781-5p, hsa-miR-5583-3p, hsa-miR-2861, hsa-miR-371a-5p, hsa-miR-7114-5p, hsa-miR-6813-3p, hsa-miR-410-3p, hsa-miR-2277-5p, hsa-miR-4691-3p, hsa-miR-15b-5p, hsa-miR-1279, hsa-miR-642b-5p, hsa-miR-3650, hsa-miR-1304-5p, hsa-miR-6792-3p, hsa-miR-520g-3p, hsa-miR-1827, hsa-miR-4793-5p, hsa-miR-4295,
hsa-miR-488-5p, hsa-miR-3144-5p, hsa-miR-4778-3p, hsa-miR-3130-3p, hsa-miR-374b-5p, hsa-miR-9-5p, hsa-miR-21-5p, hsa-miR-6755-5p, hsa-miR-4292, hsa-miR-6891-5p, hsa-miR-3659, hsa-miR-5692a, hsa-miR-4735-3p, hsa-miR-6720-5p, hsa-miR-3074-3p, hsa-miR-1910-3p, hsa-miR-2114-5p, hsa-miR-371a-3p, hsa-miR-1285-3p, hsa-miR-4660, hsa-miR-22-5p, hsa-miR-3195, hsa-miR-1185-1-3p, hsa-miR-759, hsa-miR-210-5p,
hsa-miR-1295b-3p, hsa-miR-548ak, hsa-miR-548bb-3p, hsa-miR-370-3p, hsa-miR-4272, hsa-miR-365a-5p, hsa-miR-5699-3p, hsa-miR-103b, hsa-miR-6808-5p, hsa-miR-4325, hsa-miR-7153-3p, hsa-miR-7853-5p, hsa-miR-5589-5p, hsa-miR-4260, hsa-miR-23b-5p, hsa-miR-6870-5p, hsa-miR-3689c, hsa-miR-1265, hsa-miR-1-3p, hsa-miR-502-5p, hsa-miR-615-5p, hsa-miR-2909, hsa-miR-654-3p, hsa-miR-6818-5p, hsa-miR-2276-3p,
hsa-miR-1825, hsa-miR-4639-3p, hsa-miR-340-3p, hsa-miR-4505, hsa-miR-4426, hsa-miR-4430, hsa-miR-4526, hsa-miR-519e-3p, hsa-miR-4481, hsa-let-7d-5p, hsa-miR-3125, hsa-miR-3649, hsa-miR-516b-3p, hsa-miR-3936, hsa-miR-410-5p, hsa-miR-1298-5p, hsa-miR-576-5p, hsa-miR-500a-3p, hsa-miR-6844, hsa-miR-3671, hsa-miR-5688, hsa-miR-6836-5p, hsa-miR-6513-5p, hsa-miR-3976, hsa-miR-4742-5p,
hsa-miR-146b-5p, hsa-miR-1297, hsa-miR-6873-5p, hsa-miR-1226-3p, hsa-miR-130a-3p, hsa-miR-4277, hsa-miR-4659a-3p, hsa-miR-212-5p, hsa-miR-4436b-3p, hsa-miR-3141, hsa-miR-320e, hsa-miR-1224-5p, hsa-miR-873-5p, hsa-miR-4699-5p, hsa-miR-3922-5p, hsa-miR-331-5p, hsa-miR-6075, hsa-miR-3171, hsa-miR-200b-3p, hsa-miR-3681-3p, hsa-miR-891a-3p, hsa-miR-98-3p, hsa-miR-190a-5p, hsa-miR-760, hsa-miR-4424,
hsa-miR-302d-5p, hsa-miR-6835-5p, hsa-miR-95-3p, hsa-miR-323a-3p, hsa-miR-4731-5p, hsa-miR-1252-5p, hsa-miR-6895-5p, hsa-miR-139-3p, hsa-miR-200b-5p, hsa-miR-563, hsa-miR-4744, hsa-miR-659-3p, hsa-miR-378h, hsa-miR-373-5p, hsa-miR-200a-3p, hsa-miR-483-3p, hsa-miR-1178-3p, hsa-miR-556-5p, hsa-miR-4704-5p, hsa-miR-411-3p, hsa-miR-6738-3p, hsa-miR-6857-5p, hsa-miR-4314, hsa-miR-5089-3p, hsa-miR-6740-3p,
hsa-miR-18a-5p, hsa-miR-4308, hsa-miR-1293, hsa-miR-6858-3p, hsa-miR-548j-3p, hsa-miR-4420, hsa-miR-708-3p, hsa-miR-4330, hsa-miR-93-3p, hsa-miR-5586-3p, hsa-miR-15a-5p, hsa-miR-653-3p, hsa-miR-6515-5p, hsa-miR-5011-5p, hsa-miR-493-3p, hsa-miR-191-5p, hsa-miR-5591-3p, hsa-miR-6877-3p, hsa-miR-302b-3p, hsa-miR-655-5p, hsa-miR-320d, hsa-miR-548ah-5p, hsa-miR-7159-3p, hsa-miR-181b-5p, hsa-miR-5582-5p,
hsa-miR-501-5p, hsa-miR-5090, hsa-miR-138-5p, hsa-miR-7111-5p, hsa-miR-2110, hsa-miR-1247-3p, hsa-miR-301b-5p, hsa-miR-6889-5p, hsa-miR-3200-3p, hsa-miR-22-3p, hsa-miR-6506-5p, hsa-miR-3682-5p, hsa-miR-378g, hsa-miR-4258, hsa-miR-3150b-5p, hsa-miR-24-3p, hsa-miR-4755-3p, hsa-miR-367-5p, hsa-miR-519d-5p, hsa-miR-450a-1-3p, hsa-miR-4439, hsa-miR-4649-3p, hsa-miR-378e, hsa-miR-6894-3p, hsa-miR-662,
hsa-miR-132-5p, hsa-miR-670-3p, hsa-miR-548a-3p, hsa-miR-6770-3p, hsa-miR-1225-3p, hsa-miR-644a, hsa-miR-449a, hsa-miR-3691-5p, hsa-miR-7150, hsa-miR-1287-3p, hsa-miR-4739, hsa-miR-6778-5p, hsa-miR-29a-3p, hsa-miR-6076, hsa-miR-527, hsa-miR-6787-3p, hsa-miR-877-3p, hsa-miR-635, hsa-miR-597-3p, hsa-miR-6782-5p, hsa-miR-20b-5p, hsa-miR-3065-5p, hsa-miR-758-3p, hsa-miR-637, hsa-miR-4715-5p,
hsa-miR-96-5p, hsa-miR-26b-3p, hsa-miR-7847-3p, hsa-miR-329-5p, hsa-miR-6878-3p, hsa-miR-432-5p, hsa-miR-4641, hsa-miR-7850-5p, hsa-miR-607, hsa-miR-342-5p, hsa-miR-1343-3p, hsa-miR-550a-3p, hsa-miR-8089, hsa-miR-6842-3p, hsa-miR-32-3p, hsa-miR-199b-5p, hsa-miR-6768-5p, hsa-miR-4302, hsa-miR-6821-5p, hsa-miR-6736-3p, hsa-miR-3170, hsa-miR-4293, hsa-miR-4528, hsa-miR-889-5p, hsa-miR-3617-5p,
hsa-miR-147b-3p, hsa-miR-148b-5p, hsa-miR-3670, hsa-miR-4659b-5p, hsa-miR-769-5p, hsa-miR-92b-3p, hsa-miR-6871-5p, hsa-miR-4494, hsa-miR-3682-3p, hsa-miR-5698, hsa-miR-548z, hsa-miR-337-3p, hsa-miR-4764-3p, hsa-miR-1179, hsa-miR-548az-5p, hsa-miR-518a-3p, hsa-let-7e-5p, hsa-miR-6790-5p, hsa-miR-6726-5p, hsa-miR-1253, hsa-miR-5196-5p, hsa-miR-495-5p, hsa-miR-133b, hsa-miR-3622b-5p, hsa-miR-6762-3p,
hsa-miR-6801-3p, hsa-miR-942-3p, hsa-miR-217-5p, hsa-miR-4329, hsa-miR-3919, hsa-miR-4255, hsa-miR-3922-3p, hsa-miR-449c-5p, hsa-miR-1972, hsa-miR-6757-3p, hsa-miR-548o-5p, hsa-miR-5186, hsa-miR-5047, hsa-miR-8063, hsa-miR-1537-5p, hsa-miR-7515, hsa-miR-3912-5p, hsa-miR-6777-3p, hsa-miR-27a-3p, hsa-miR-2053, hsa-miR-3977, hsa-miR-876-3p, hsa-miR-1178-5p, hsa-miR-1199-3p, hsa-miR-548e-3p,
hsa-miR-3127-5p, hsa-miR-106b-5p, hsa-miR-4684-3p, hsa-miR-6794-3p, hsa-miR-3156-5p, hsa-miR-6756-3p, hsa-miR-5580-3p, hsa-miR-4671-3p, hsa-miR-4639-5p, hsa-miR-24-2-5p, hsa-miR-6829-5p, hsa-miR-4692, hsa-miR-6781-3p, hsa-miR-6511b-5p, hsa-miR-3675-3p, hsa-miR-3134, hsa-miR-7107-3p, hsa-miR-711, hsa-miR-1237-5p, hsa-miR-548x-5p, hsa-miR-4303, hsa-miR-7110-5p, hsa-miR-3691-3p, hsa-miR-3149, hsa-miR-548ag,
hsa-miR-4502, hsa-miR-509-3p, hsa-miR-6816-3p, hsa-miR-514a-3p, hsa-miR-548u, hsa-miR-214-5p, hsa-miR-4743-5p, hsa-miR-187-5p, hsa-miR-671-5p, hsa-miR-671-3p, hsa-miR-4470, hsa-miR-892c-3p, hsa-miR-552-5p, hsa-miR-4720-3p, hsa-miR-4300, hsa-miR-6833-5p, hsa-miR-508-5p, hsa-miR-126-3p, hsa-miR-20b-3p, hsa-miR-7-2-3p, hsa-miR-487b-5p, hsa-miR-4328, hsa-miR-1266-5p, hsa-miR-6789-3p, hsa-miR-4462,
hsa-miR-452-3p, hsa-miR-143-5p, hsa-miR-5702, hsa-miR-1227-3p, hsa-miR-3972, hsa-miR-195-5p, hsa-miR-4700-3p, hsa-miR-550b-2-5p, hsa-miR-4769-5p, hsa-miR-6730-3p, hsa-miR-4712-3p, hsa-miR-320c, hsa-miR-6127, hsa-miR-4721, hsa-miR-4762-3p, hsa-miR-513a-3p, hsa-miR-5004-5p, hsa-miR-526a-5p, hsa-miR-431-3p, hsa-miR-4642, hsa-miR-638, hsa-miR-6852-3p, hsa-miR-522-5p, hsa-miR-548j-5p, hsa-miR-6758-3p,
hsa-miR-6874-5p, hsa-miR-4707-5p, hsa-miR-492, hsa-miR-6769a-5p, hsa-miR-5706, hsa-miR-4298, hsa-miR-3121-3p, hsa-miR-451a, hsa-miR-519a-5p, hsa-miR-6751-5p, hsa-miR-3934-3p, hsa-miR-5693, hsa-miR-625-3p, hsa-miR-3129-3p, hsa-miR-3179, hsa-miR-643, hsa-miR-642b-3p, hsa-miR-3934-5p, hsa-miR-298, hsa-miR-1537-3p, hsa-miR-548ay-3p, hsa-miR-4703-5p, hsa-miR-6847-3p, hsa-miR-4650-3p, hsa-miR-3167,
hsa-miR-6780b-5p, hsa-miR-6772-3p, hsa-miR-6779-5p, hsa-miR-377-5p, hsa-miR-650, hsa-miR-6859-3p, hsa-miR-3201, hsa-miR-619-3p, hsa-miR-6832-5p, hsa-miR-6858-5p, hsa-miR-1305, hsa-miR-4480, hsa-miR-4758-3p, hsa-miR-4802-5p, hsa-miR-603, hsa-miR-19a-3p, hsa-miR-545-3p, hsa-miR-124-5p, hsa-miR-6762-5p, hsa-miR-548t-5p, hsa-miR-4763-3p, hsa-miR-4443, hsa-miR-1914-3p, hsa-miR-4498, hsa-miR-6749-3p,
hsa-miR-98-5p, hsa-miR-34c-5p, hsa-miR-3662, hsa-miR-744-3p, hsa-miR-6727-3p, hsa-miR-371b-5p, hsa-miR-27b-3p, hsa-miR-653-5p, hsa-miR-617, hsa-miR-139-5p, hsa-miR-4724-3p, hsa-miR-520a-5p, hsa-miR-4269, hsa-miR-6131, hsa-miR-6877-5p, hsa-miR-4672, hsa-miR-5004-3p, hsa-miR-6730-5p, hsa-miR-622, hsa-miR-5590-5p, hsa-miR-6883-3p, hsa-miR-3672, hsa-miR-548ah-3p, hsa-miR-1275, hsa-miR-142-3p,
hsa-miR-4747-5p, hsa-miR-5683, hsa-miR-92a-2-5p, hsa-miR-3166, hsa-miR-5094, hsa-miR-5087, hsa-miR-3911, hsa-miR-600, hsa-miR-6738-5p, hsa-miR-3975, hsa-miR-6872-3p, hsa-miR-8058, hsa-miR-4664-5p, hsa-miR-4285, hsa-miR-4780, hsa-let-7c-5p, hsa-miR-520b-3p, hsa-miR-485-3p, hsa-miR-4499, hsa-miR-548at-3p, hsa-miR-2115-5p, hsa-miR-1244, hsa-miR-548aw, hsa-miR-744-5p, hsa-miR-196b-3p,
hsa-miR-676-5p, hsa-miR-325, hsa-miR-1273c, hsa-miR-548o-3p, hsa-miR-4746-5p, hsa-miR-3918, hsa-miR-4770, hsa-miR-1236-5p, hsa-miR-640, hsa-miR-7855-5p, hsa-miR-4799-5p, hsa-miR-4713-5p, hsa-miR-4433b-5p, hsa-miR-181b-2-3p, hsa-miR-1193, hsa-miR-526b-3p, hsa-miR-512-5p, hsa-miR-339-5p, hsa-miR-1343-5p, hsa-miR-516a-5p, hsa-miR-491-5p, hsa-miR-6715b-5p, hsa-miR-100-5p, hsa-miR-3189-5p, hsa-miR-2052,
hsa-miR-140-5p, hsa-miR-548bb-5p, hsa-miR-5579-5p, hsa-miR-1296-5p, hsa-miR-942-5p, hsa-miR-1298-3p, hsa-miR-371b-3p, hsa-miR-4476, hsa-miR-5571-3p, hsa-miR-548x-3p, hsa-miR-365b-5p, hsa-miR-4666a-5p, hsa-miR-518a-5p, hsa-miR-3180-3p, hsa-miR-26a-2-3p, hsa-miR-4537, hsa-miR-6807-5p, hsa-miR-4446-3p, hsa-miR-4778-5p, hsa-miR-6716-5p, hsa-miR-1307-3p, hsa-miR-7852-3p, hsa-miR-433-5p, hsa-miR-548ad-5p, hsa-miR-6724-5p,
hsa-miR-4732-5p, hsa-miR-5093, hsa-miR-153-5p, hsa-miR-548an, hsa-miR-6074, hsa-miR-4746-3p, hsa-miR-151b, hsa-miR-125b-2-3p, hsa-miR-4726-5p, hsa-miR-146a-5p, hsa-miR-518e-5p, hsa-miR-3680-5p, hsa-miR-4286, hsa-miR-1234-3p, hsa-miR-3184-3p, hsa-miR-4282, hsa-miR-3661, hsa-miR-518c-5p, hsa-miR-4734, hsa-miR-4294, hsa-miR-6891-3p, hsa-miR-153-3p, hsa-miR-141-5p, hsa-miR-30c-5p, hsa-miR-495-3p,
hsa-miR-568, hsa-miR-363-5p, hsa-miR-519e-5p, hsa-miR-433-3p, hsa-miR-4705, hsa-miR-532-5p, hsa-miR-380-3p, hsa-miR-150-5p, hsa-miR-629-3p, hsa-miR-6799-5p, hsa-miR-548i, hsa-miR-4645-5p, hsa-miR-320a-3p, hsa-miR-137-3p, hsa-miR-6805-3p, hsa-miR-1238-5p, hsa-miR-4268, hsa-miR-3616-5p, hsa-miR-542-3p, hsa-miR-4668-3p, hsa-miR-642a-5p, hsa-miR-3974, hsa-miR-1301-5p, hsa-miR-599, hsa-miR-7156-5p,
hsa-miR-579-3p, hsa-miR-181a-2-3p, hsa-miR-548aa, hsa-miR-136-3p, hsa-miR-4729, hsa-miR-6864-3p, hsa-miR-8083, hsa-miR-1261, hsa-miR-9-3p, hsa-miR-4535, hsa-miR-4661-5p, hsa-miR-7848-3p, hsa-miR-6744-3p, hsa-miR-6865-3p, hsa-miR-34a-5p, hsa-miR-2355-5p, hsa-miR-208a-5p, hsa-miR-3145-5p, hsa-miR-221-5p, hsa-miR-486-5p, hsa-miR-8060, hsa-miR-6870-3p, hsa-miR-6840-3p, hsa-miR-497-5p, hsa-miR-550a-5p,
hsa-miR-1260b, hsa-miR-4695-5p, hsa-miR-4466, hsa-miR-5588-3p, hsa-miR-302a-5p, hsa-miR-520e-3p, hsa-miR-3685, hsa-miR-6873-3p, hsa-miR-4714-5p, hsa-miR-299-5p, hsa-miR-2467-5p, hsa-miR-1270, hsa-miR-4727-5p, hsa-miR-3150a-3p, hsa-miR-3622a-5p, hsa-miR-152-3p, hsa-miR-188-3p, hsa-miR-663a, hsa-miR-4645-3p, hsa-miR-30a-3p, hsa-miR-4712-5p, hsa-miR-6733-3p, hsa-miR-490-3p, hsa-miR-4452, hsa-miR-578,
hsa-miR-4504, hsa-miR-556-3p, hsa-miR-4662a-5p, hsa-miR-4666a-3p, hsa-miR-5589-3p, hsa-miR-6766-5p, hsa-miR-6500-3p, hsa-miR-1248, hsa-miR-6504-3p, hsa-miR-3064-5p, hsa-miR-4469, hsa-miR-423-5p, hsa-miR-6888-3p, hsa-miR-7856-5p, hsa-miR-624-3p, hsa-miR-103a-3p, hsa-miR-4666b, hsa-miR-4680-5p, hsa-miR-3176, hsa-miR-6885-5p, hsa-miR-6728-5p, hsa-miR-1233-3p, hsa-miR-624-5p, hsa-miR-4421, hsa-miR-548g-3p,
hsa-miR-182-3p, hsa-miR-6828-5p, hsa-miR-1281, hsa-miR-645, hsa-miR-6512-5p, hsa-miR-33b-5p, hsa-miR-5703, hsa-miR-506-5p, hsa-miR-920, hsa-miR-3690, hsa-miR-1263, hsa-miR-6882-5p, hsa-miR-145-3p, hsa-miR-938, hsa-miR-1207-3p, hsa-miR-6509-3p, hsa-miR-3692-3p, hsa-miR-548w, hsa-miR-3191-3p, hsa-miR-16-1-3p, hsa-miR-1224-3p, hsa-miR-6799-3p, hsa-miR-612, hsa-miR-1247-5p, hsa-miR-1909-3p,
hsa-miR-99a-5p, hsa-miR-29b-3p, hsa-miR-934, hsa-miR-3192-5p, hsa-miR-1238-3p, hsa-miR-4471, hsa-miR-6834-5p, hsa-miR-3666, hsa-miR-3064-3p, hsa-miR-4646-3p, hsa-miR-5006-3p, hsa-miR-4468, hsa-miR-6747-3p, hsa-miR-608, hsa-miR-3940-5p, hsa-miR-136-5p, hsa-miR-548g-5p, hsa-miR-365b-3p, hsa-miR-218-2-3p, hsa-miR-558, hsa-miR-122b-3p, hsa-miR-6846-5p, hsa-miR-6081, hsa-miR-299-3p, hsa-miR-8076,
hsa-miR-555, hsa-miR-4693-5p, hsa-miR-940, hsa-miR-4735-5p, hsa-miR-6824-5p, hsa-miR-3135a, hsa-miR-7851-3p, hsa-miR-340-5p, hsa-miR-5681a, hsa-miR-660-3p, hsa-miR-4448, hsa-miR-548ao-3p, hsa-miR-3689e, hsa-miR-3942-5p, hsa-miR-651-3p, hsa-miR-4488, hsa-miR-6876-3p, hsa-miR-6125, hsa-miR-4789-3p, hsa-miR-5585-5p, hsa-miR-3154, hsa-miR-27a-5p, hsa-miR-3941, hsa-miR-1252-3p, hsa-miR-5585-3p,
hsa-miR-6501-3p, hsa-miR-3180-5p, hsa-miR-5692c, hsa-miR-411-5p, hsa-miR-7973, hsa-miR-541-3p, hsa-miR-3065-3p, hsa-miR-19b-1-5p, hsa-miR-3678-3p, hsa-miR-4474-3p, hsa-miR-1295b-5p, hsa-miR-4723-3p, hsa-miR-5010-3p, hsa-miR-4632-5p, hsa-miR-7151-3p, hsa-miR-4287, hsa-miR-382-5p, hsa-miR-3157-3p, hsa-miR-34b-5p, hsa-miR-5089-5p, hsa-miR-548ax, hsa-miR-18a-3p, hsa-miR-4687-3p, hsa-miR-664a-3p, hsa-miR-4790-3p,
hsa-miR-3689b-3p, hsa-miR-135a-5p, hsa-miR-591, hsa-miR-4673, hsa-miR-301a-3p, hsa-miR-130a-5p, hsa-miR-148a-3p, hsa-miR-143-3p, hsa-miR-3646, hsa-miR-6788-5p, hsa-miR-3915, hsa-miR-590-5p, hsa-miR-3667-3p, hsa-miR-518d-5p, hsa-miR-4697-5p, hsa-miR-1470, hsa-miR-4254, hsa-miR-1251-5p, hsa-miR-6884-5p, hsa-miR-6798-5p, hsa-miR-628-5p, hsa-miR-6865-5p, hsa-miR-4423-3p, hsa-miR-766-5p, hsa-miR-378a-3p,
hsa-miR-584-5p, hsa-miR-374b-3p, hsa-miR-5000-5p, hsa-miR-4538, hsa-miR-6747-5p, hsa-miR-4782-5p, hsa-miR-615-3p, hsa-miR-5689, hsa-miR-1249-5p, hsa-miR-6793-3p, hsa-miR-6774-5p, hsa-miR-621, hsa-miR-6789-5p, hsa-miR-199a-3p, hsa-miR-6737-5p, hsa-miR-7705, hsa-miR-302a-3p, hsa-miR-941, hsa-miR-4510, hsa-miR-107, hsa-miR-3529-5p, hsa-miR-5685, hsa-miR-6851-5p, hsa-miR-4756-3p, hsa-miR-6760-3p,
hsa-miR-518b, hsa-miR-503-5p, hsa-miR-636, hsa-let-7c-3p, hsa-miR-6894-5p, hsa-miR-4651, hsa-miR-1288-3p, hsa-miR-502-3p, hsa-miR-4284, hsa-miR-4803, hsa-miR-3609, hsa-miR-4274, hsa-miR-6839-3p, hsa-miR-5193, hsa-miR-1278, hsa-miR-4685-3p, hsa-miR-548f-3p, hsa-miR-219b-3p, hsa-miR-3654, hsa-miR-4307, hsa-miR-466, hsa-miR-494-3p, hsa-miR-1199-5p, hsa-miR-6734-3p, hsa-miR-381-3p,
hsa-miR-4456, hsa-miR-6812-3p, hsa-miR-8062, hsa-miR-518c-3p, hsa-miR-6741-5p, hsa-miR-3679-3p, hsa-miR-32-5p, hsa-miR-4262, hsa-miR-216a-3p, hsa-miR-8067, hsa-miR-2054, hsa-miR-5581-3p, hsa-miR-3130-5p, hsa-miR-4515, hsa-miR-6810-5p, hsa-miR-892b, hsa-miR-4675, hsa-miR-5700, hsa-miR-6753-3p, hsa-miR-3185, hsa-miR-496, hsa-miR-887-5p, hsa-miR-551b-3p, hsa-miR-3118, hsa-miR-4647,
hsa-miR-3914, hsa-miR-7978, hsa-miR-522-3p, hsa-miR-499b-5p, hsa-miR-7106-3p, hsa-miR-3921, hsa-miR-1237-3p, hsa-miR-203a-3p, hsa-miR-548au-5p, hsa-miR-6765-5p, hsa-miR-101-3p, hsa-miR-210-3p, hsa-miR-378d, hsa-miR-6860, hsa-miR-548ar-3p, hsa-miR-6775-3p, hsa-miR-6502-3p, hsa-miR-146a-3p, hsa-miR-1913, hsa-miR-6745, hsa-miR-1912-3p, hsa-miR-4533, hsa-miR-5002-5p, hsa-miR-1273h-5p, hsa-miR-7114-3p,
hsa-miR-6514-5p, hsa-miR-548av-5p, hsa-miR-4464, hsa-miR-4253, hsa-miR-222-5p, hsa-miR-6753-5p, hsa-miR-3150a-5p, hsa-miR-1267, hsa-miR-6759-5p, hsa-miR-6784-5p, hsa-miR-1255b-5p, hsa-miR-4467, hsa-miR-215-3p, hsa-miR-4522, hsa-miR-1910-5p, hsa-miR-3913-5p, hsa-miR-572, hsa-miR-3135b, hsa-miR-4273, hsa-miR-5684, hsa-miR-8082, hsa-miR-7704, hsa-miR-3908, hsa-miR-1292-3p, hsa-miR-4711-5p,
hsa-miR-6124, hsa-miR-3978, hsa-miR-613, hsa-miR-4682, hsa-miR-26a-1-3p, hsa-miR-6808-3p, hsa-miR-767-5p, hsa-miR-4453, hsa-miR-449b-3p, hsa-miR-8055, hsa-miR-1283, hsa-miR-6515-3p, hsa-miR-4433a-5p, hsa-miR-1269a, hsa-miR-4784, hsa-miR-4773, hsa-miR-6869-5p, hsa-miR-4696, hsa-miR-4768-5p, hsa-miR-3159, hsa-miR-4760-5p, hsa-miR-1180-5p, hsa-miR-6861-3p, hsa-miR-6818-3p, hsa-miR-891b,
hsa-miR-3128, hsa-miR-6773-3p, hsa-miR-17-3p, hsa-miR-5006-5p, hsa-miR-7109-5p, hsa-miR-544b, hsa-miR-4652-3p, hsa-miR-498-5p, hsa-miR-6510-3p, hsa-miR-632, hsa-miR-346, hsa-miR-29a-5p, hsa-miR-604, hsa-miR-8485, hsa-miR-4513, hsa-miR-5197-5p, hsa-miR-548ab, hsa-miR-323a-5p, hsa-miR-4297, hsa-let-7a-2-3p, hsa-miR-4479, hsa-miR-204-3p, hsa-miR-551a, hsa-miR-4261, hsa-miR-4659a-5p,
hsa-miR-30d-5p, hsa-miR-4316, hsa-miR-2682-5p, hsa-miR-708-5p, hsa-miR-520g-5p, hsa-miR-3121-5p, hsa-miR-7109-3p, hsa-miR-3188, hsa-miR-6815-5p, hsa-miR-6793-5p, hsa-miR-373-3p, hsa-miR-4422, hsa-miR-6750-3p, hsa-miR-190a-3p, hsa-miR-184, hsa-miR-1911-5p, hsa-miR-4797-5p, hsa-miR-4727-3p, hsa-miR-6716-3p, hsa-miR-548s, hsa-let-7f-1-3p, hsa-miR-5194, hsa-miR-6783-5p, hsa-miR-6871-3p, hsa-miR-4506,
hsa-miR-329-3p, hsa-miR-4313, hsa-miR-4503, hsa-miR-6165, hsa-miR-935, hsa-miR-4796-3p, hsa-miR-6845-3p, hsa-miR-1205, hsa-miR-301a-5p, hsa-miR-362-5p, hsa-miR-2682-3p, hsa-miR-361-5p, hsa-miR-26a-5p, hsa-miR-3160-3p, hsa-miR-3686, hsa-miR-4677-5p, hsa-miR-3151-5p, hsa-miR-5582-3p, hsa-miR-646, hsa-miR-149-5p, hsa-miR-5001-3p, hsa-miR-3152-5p, hsa-miR-4679, hsa-miR-4777-3p, hsa-miR-7843-3p,
hsa-miR-4711-3p, hsa-miR-375-3p, hsa-miR-6845-5p, hsa-miR-6878-5p, hsa-miR-4671-5p, hsa-miR-6813-5p, hsa-miR-3689d, hsa-miR-21-3p, hsa-miR-3929, hsa-miR-5695, hsa-miR-7846-3p, hsa-miR-548ar-5p, hsa-miR-5690, hsa-miR-6836-3p, hsa-miR-3150b-3p, hsa-miR-548b-5p, hsa-miR-519c-5p, hsa-miR-656-5p, hsa-miR-3137, hsa-miR-2276-5p, hsa-miR-888-3p, hsa-miR-4703-3p, hsa-miR-4512, hsa-miR-378i, hsa-miR-338-3p,
hsa-miR-6513-3p, hsa-miR-4771, hsa-miR-6516-3p, hsa-miR-30c-1-3p, hsa-miR-4493, hsa-miR-4765, hsa-miR-8085, hsa-miR-4252, hsa-miR-8081, hsa-miR-7112-3p, hsa-miR-7845-5p, hsa-miR-6855-3p, hsa-miR-6736-5p, hsa-miR-588, hsa-miR-6848-3p, hsa-miR-409-3p, hsa-miR-6718-5p, hsa-miR-4509, hsa-miR-6769b-3p, hsa-miR-3684, hsa-miR-1303, hsa-miR-6892-5p, hsa-miR-3945, hsa-miR-4423-5p, hsa-miR-6831-3p,
hsa-miR-425-5p, hsa-miR-4451, hsa-miR-548as-3p, hsa-miR-3679-5p, hsa-let-7b-3p, hsa-miR-199b-3p, hsa-miR-548e-5p, hsa-miR-4500, hsa-miR-610, hsa-miR-4695-3p, hsa-miR-4472, hsa-miR-548am-5p, hsa-miR-6811-5p, hsa-miR-187-3p, hsa-miR-30e-5p, hsa-miR-190b-5p, hsa-miR-6883-5p, hsa-miR-6838-3p, hsa-miR-6732-5p, hsa-miR-625-5p, hsa-miR-200c-3p, hsa-miR-877-5p, hsa-miR-6505-5p, hsa-miR-6843-3p, hsa-miR-6825-5p,
hsa-miR-3937, hsa-miR-6090, hsa-miR-515-3p, hsa-miR-7157-3p, hsa-miR-514b-5p, hsa-miR-219b-5p, hsa-miR-1976, hsa-miR-6508-5p, hsa-miR-1246, hsa-miR-424-5p, hsa-miR-4749-3p, hsa-miR-6837-5p, hsa-miR-548aq-3p, hsa-miR-550b-3p, hsa-miR-601, hsa-miR-484, hsa-miR-19b-3p, hsa-miR-6801-5p, hsa-miR-4665-5p, hsa-miR-1226-5p, hsa-miR-508-3p, hsa-miR-627-3p, hsa-miR-6748-3p, hsa-miR-1228-3p, hsa-miR-4795-3p,
hsa-miR-203a-5p, hsa-miR-8070, hsa-miR-3913-3p, hsa-miR-519c-3p, hsa-miR-4762-5p, hsa-miR-8056, hsa-miR-29c-5p, hsa-miR-196a-5p, hsa-miR-138-1-3p, hsa-miR-616-5p, hsa-miR-8059, hsa-miR-651-5p, hsa-miR-3622b-3p, hsa-miR-514a-5p, hsa-miR-6752-3p, hsa-miR-4787-5p, hsa-miR-4436a, hsa-miR-3909, hsa-miR-1287-5p, hsa-miR-3177-3p, hsa-miR-659-5p, hsa-miR-191-3p, hsa-miR-328-5p, hsa-miR-6133, hsa-miR-4658,
hsa-miR-7108-3p, hsa-miR-513b-3p
